Disease: mitochondrial DNA depletion syndrome 16
Species: Xenopus laevis
Database: Alliance of Genome Resources disease annotations
Description: A mitochondrial DNA depletion syndrome characterized by infantile onset of fulminant hepatic liver failure that has material basis in homozygous mutation in the POLG2 gene on chromosome 17q23.3.
Identifier: DOID:0070446
Synonyms: mitochondrial DNA depletion syndrome 16 (hepatic type); MTDPS16
Parent terms: is a autosomal recessive disease; is a mitochondrial DNA depletion syndrome
Evidence codes: IEA electronic annotation

Associated genes (2):
- polg2.L (polymerase (DNA directed), gamma 2, accessory subunit L homeolog): implicated via orthology, IEA based on POLG2 (Hsa)
- polg2.S (polymerase (DNA directed), gamma 2, accessory subunit S homeolog): implicated via orthology, IEA based on POLG2 (Hsa)
